Organism: Mus musculus
Source: miEAA, GO Annotations indirect mature

microRNAs (35):
mmu-let-7b-5p mmu-miR-130a-3p mmu-miR-130b-3p mmu-miR-132-3p mmu-miR-136-5p mmu-miR-148a-3p mmu-miR-148b-3p mmu-miR-152-3p mmu-miR-181a-5p mmu-miR-1b-5p mmu-miR-204-5p mmu-miR-208a-5p mmu-miR-212-3p mmu-miR-223-3p mmu-miR-26a-5p mmu-miR-27a-3p mmu-miR-27b-3p mmu-miR-301a-3p mmu-miR-301b-3p mmu-miR-3095-5p mmu-miR-30e-5p mmu-miR-335-3p mmu-miR-340-5p mmu-miR-344d-3p mmu-miR-344e-3p
mmu-miR-34b-5p mmu-miR-362-5p mmu-miR-410-3p mmu-miR-425-5p mmu-miR-653-5p mmu-miR-669a-3-3p mmu-miR-669a-3p mmu-miR-669o-3p mmu-miR-673-5p mmu-miR-721

microRNA set: positive regulation of hippo signaling (GO:0035332)
